Organism: Sus scrofa
Source: Gene Ontology annotations
Aspect: molecular function
Evidence codes: IEA electronic annotation

Genes annotated directly (1):
- ATIC: enables, IEA

GO term: phosphoribosylaminoimidazolecarboxamide formyltransferase activity
Catalysis of the reaction: 10-formyltetrahydrofolate + 5'-phosphoribosyl-5-amino-4-imidazolecarboxamide = tetrahydrofolate + 5'-phosphoribosyl-5-formamido-4-imidazolecarboxamide.
Identifier: GO:0004643
Parent terms: is a hydroxymethyl-, formyl- and related transferase activity
